Organism: Saccharomyces cerevisiae S288C
Source: Alliance of Genome Resources disease annotations
Evidence codes: IEA electronic annotation; IMP mutant phenotype; ISS sequence or structural similarity

Associated genes (2):
- LAS17 (actin-binding protein LAS17): implicated, IMP PMID:35768435; ISS based on WAS (Hsa) PMID:16488394; ISS based on WAS (Hsa) PMID:19817875; 1 more | implicated via orthology, IEA based on WAS (Hsa), Was (Mmu)
- VRP1 (Vrp1p): implicated via orthology, IEA based on WIPF1 (Hsa)

Disease: Wiskott-Aldrich syndrome
A syndrome that is characterized by abnormal immune system function and a reduced ability to form blood clots resulting from a decrease in the number and size of blood cell fragments involved in clotting (microthrombocytopenia).
Identifier: DOID:9169
Synonyms: Aldrich syndrome; eczema-thrombocytopenia-immunodeficiency syndrome; eczema-thrombocytopenia-immunodeficiency syndromes; IMD2; immunodeficiency 2; WAS
Parent terms: is a X-linked recessive disease; is a hemorrhagic disease; is a lymphopenia; is a Inherited Blood Coagulation Disease
